Organism: Mus musculus
Source: miEAA, GO Annotations indirect mature

microRNAs (42):
mmu-miR-125b-2-3p, mmu-miR-132-3p, mmu-miR-133a-3p, mmu-miR-142a-3p, mmu-miR-149-5p, mmu-miR-155-5p, mmu-miR-17-5p, mmu-miR-181a-5p, mmu-miR-183-5p, mmu-miR-1933-5p, mmu-miR-1942, mmu-miR-20a-5p, mmu-miR-224-5p, mmu-miR-26a-5p, mmu-miR-27b-3p, mmu-miR-297a-5p, mmu-miR-301b-3p, mmu-miR-3059-5p, mmu-miR-3065-5p, mmu-miR-3073a-5p, mmu-miR-342-3p, mmu-miR-344d-3p, mmu-miR-344e-3p, mmu-miR-3473d, mmu-miR-34b-5p,
mmu-miR-362-5p, mmu-miR-377-3p, mmu-miR-410-3p, mmu-miR-425-5p, mmu-miR-466d-5p, mmu-miR-466i-5p, mmu-miR-466k, mmu-miR-466l-5p, mmu-miR-470-5p, mmu-miR-499-5p, mmu-miR-5112, mmu-miR-590-3p, mmu-miR-674-5p, mmu-miR-679-5p, mmu-miR-686, mmu-miR-7b-5p, mmu-miR-881-3p

microRNA set: positive regulation of protein acetylation (GO:1901985)
